ETV5 human tf ARCHS4 coexpression
Homo sapiens, Enrichr library ARCHS4 TFs Coexp

Set type: genes whose expression correlates most with the named gene across public RNA-seq samples
Resource: http://amp.pharm.mssm.edu/archs4

Genes (298):
ABCE1, AC016582.2, ACSL3, ADD2, ADGRA3, AKAP12, ANKRD40, ANLN, ANXA5, AP002884.2, ARHGAP11A, ARHGAP29, ARHGAP42, ARNT2, ASAP2, ATP1B2, BBS10, BCAP29, BEND3, BIRC7, BUB1, BUB1B, BZW1, C10orf90, C3orf70,
C6orf62, CACUL1, CALU, CBX1P3, CBX5, CCDC50, CCDC9B, CCNB1, CCT2, CCT3, CCT4, CCT6A, CDC42BPA, CDCA5, CDCA7L, CDH19, CDK2, CDK2AP1, CDKN3, CENPQ, CEP164, CFAP20, CHST3, CKAP2, CKAP2L,
CKAP5, CLIC4, CNN3, COLGALT1, COLGALT2, CORO2B, CRK, CSE1L, CSNK2A1, CSPG4, CT83, CTD-2266L18.1, CTNNB1, CWC22, CYP2R1, CYTH3, DBI, DCBLD2, DDAH1, DDIAS, DHX33, DIO2, DOCK1, DPY19L1, DUSP6,
ECT2, EDNRB, EFL1, EIF3C, ELOVL6, ENAH, ENO1, ENPP7P1, EPN2, EPS8, ETV1, ETV4, EXOC1, EXTL3, FABP7, FAM162B, FARP2, FBXL7, FERMT2, FGD1, FIRRM, FKBP9, FMN1, FMNL2, FNDC3B,
FOXM1, FRMD6, GAPDH, GAS2L3, GFPT2, GLDC, GNA14, GNG12, GPR143, GRM3, HAS2, HEYL, HJURP, HMCN1, HMGA2, HOMER1, HSD17B10, IDH1, ILDR2, IP6K3, ITGB5, ITIH6, KARS1, KCNB1, KCND3,
KCTD3, KIF11, KIF15, KIF20A, KIF23, KIRREL1, KLF7, KNSTRN, KRT18P22, LAMC1, LDHA, LDLRAD3, LOXL3, LRP4, LRRC8A, LSM12, LZTS1, MAPK1IP1L, MARCKS, MCAM, MED7, MELK, MGAT5, MIA, MITF,
MLANA, MORF4L1, MRPS7, MTAP, MTMR2, MTND4P25, MYO5A, NASP, NBPF20, NCAPG, NCKAP1, NDC80, NDUFA5P3, NETO2, NHSL1, NQO1, NUAK1, NUF2, NUSAP1, OLIG2, OSTM1, PBK, PCDHGC3, PCYOX1, PDPN,
PGAM1, PGM3, PHLDA1, PIR, PLEKHB2, PLEKHH2, PLOD1, PLOD3, PLXNA1, PMEL, PMP22, PMPCB, POLA1, PON2, PPFIBP1, PRDX1, PRKD3, PROX1, PSMD12, PSMD14, PSMD2, PTGFRN, PTN, PTPN12, PTPN14,
PTPRG, QKI, QSER1, RAB38, RAI14, RAP2B, RBM46, RC3H1, RHOJ, RNF217, ROCK2, RP1-206D15.5, RP11-315D13.1, RP11-420K10.1, RP11-680L20.1, RP11-851M3.1, RP3-363L9.1, RP4-593M8.1, RSPRY1, S100B, SALL1, SASH1, SBDSP1, SDC3, SDCBP,
SEC63, SEMA5A, SEMA6A, SEPTIN10, SEPTIN11, SEPTIN2, SEPTIN7, SERBP1P5, SERPINE2, SEZ6L, SGO2, SH3PXD2B, SHC3, SKA3, SLC1A3, SLC20A1, SLC24A5, SLC45A2, SLC5A4, SMS, SNX7, SOX10, SOX9, SP1, SPARC,
SPECC1L, SPIRE1, SPRED1, SPRED2, SPRY1, SPRY4, SPTBN1, SRGAP2B, SRGAP2C, STARD13, STK32A, SUPT16H, SYNJ2, TAF1B, TANC1, TCF12, TDRD12, TEAD1, TEAD4, TIMP3, TNC, TOP2A, TPI1, TPX2, TRIB2,
TRIL, TRPM1, TTK, TTYH3, TUBA1B, TUBB, TUBB6, TUBG2, TULP3, TVP23CP2, TYR, TYRP1, UBE2G1, UCN2, VAT1, VN1R87P, WSCD1, WWTR1, XRCC5, YES1, ZCCHC24, ZNF146, ZNF425
